# Skin Abnormalities

Organism: Homo sapiens
Source: Rat Genome Database disease ontology annotations
Further genes annotated only to more specific terms: 405
Evidence codes: EXP inferred from experiment; IAGP association of genotype and phenotype

Congenital structural abnormalities of the skin.

Genes annotated directly (13):
- APAF1 (apoptotic peptidase activating factor 1): EXP from CTD PMID:9753320
- CHUK (component of inhibitor of nuclear factor kappa B kinase complex): EXP from CTD PMID:10195895
- ERCC2 (ERCC excision repair 2, TFIIH core complex helicase subunit): EXP from CTD PMID:17470448
- FGFR2 (fibroblast growth factor receptor 2): EXP from CTD PMID:10631169
- GORAB (golgin, RAB6 interacting): EXP from CTD PMID:18997784
- HCCS (holocytochrome c synthase): IAGP PMID:17033964
- HR (HR lysine demethylase and nuclear receptor corepressor): IAGP PMID:9856480
- IRF6 (interferon regulatory factor 6): EXP from CTD PMID:17041601
- OGT (O-linked N-acetylglucosamine (GlcNAc) transferase): IAGP from ClinVar PMID:25741868
- SOD2 (superoxide dismutase 2): EXP from CTD PMID:24494196
- SUPV3L1 (Suv3 like RNA helicase): EXP from CTD PMID:19145458
- TP63 (tumor protein p63): EXP from CTD PMID:10227294
- ZNF469 (zinc finger protein 469): EXP from CTD PMID:18452888

Identifier: DOID:9001946
Synonyms: Skin Abnormality
Parent terms: is a skin disease; is a Congenital Abnormalities
Child terms with annotated genes: xeroderma pigmentosum (13); Carney complex (2); Beare-Stevenson cutis gyrata syndrome (1); Barber-Say syndrome (1); poikiloderma with neutropenia (1); fetal encasement syndrome (1); restrictive dermopathy (4); CASGID syndrome (1); inflammatory poikiloderma with hair abnormalities and acral keratoses (1); contractures, pterygia, and spondylocarpotarsal fusion syndrome (4); prolidase deficiency (1); trichothiodystrophy (12); MLS syndrome (3); multiple benign circumferential skin creases on limbs (2); Bloch-Sulzberger syndrome (2); Ehlers-Danlos syndrome (46); blepharophimosis, ptosis, and epicanthus inversus syndrome (1); ichthyosis (78); ectodermal dysplasia (166); acrodermatitis (5); dyskeratosis congenita (28); epidermolysis bullosa (32); Rothmund-Thomson syndrome (3); pseudoxanthoma elasticum (11); Urban Schosser Spohn Syndrome (1); Skin/Hair/Eye Pigmentation, Variation In, 10 (1); Skin/Hair/Eye Pigmentation, Variation In, 3 (1); Skin/Hair/Eye Pigmentation, Variation In, 1 (3); Epithelial Squamous Dysplasia, Keratinizing Desquamative, of Urinary Tract (1); Port-Wine Stain (18); Skin/Hair/Eye Pigmentation, Variation In, 4 (1); Hyperkeratotic Cutaneous Capillary-Venous Malformations Associated with Cerebral Capillary Malformations (1); Skin/Hair/Eye Pigmentation, Variation In, 11 (1); SKIN/HAIR/EYE PIGMENTATION, VARIATION IN, 2 (1); Neurodevelopmental Disorder with Hypotonia, Dysmorphic Facies, and Skin Abnormalities (1); Skin/Hair/Eye Pigmentation, Variation In, 6 (1); Hereditary Sclerosing Poikiloderma (1); Skin/Hair/Eye Pigmentation, Variation In, 5 (1); Anetoderma (2); Skin/Hair/Eye Pigmentation, Variation In, 8 (1); Keratosis Linearis with Ichthyosis Congenita and Sclerosing Keratoderma (1); Skin/Hair/Eye Pigmentation, Variation In, 7 (1); C1q Deficiency (3); Winter Shortland Temple Syndrome (1); Autoinflammation with Arthritis and Dyskeratosis (1); Multiple Self-healing Palmoplantar Carcinoma (1)
